Gene set: hsa-miR-4507
Species: Homo sapiens
Database: Harmonizome dataset TargetScan Predicted Nonconserved microRNA Targets
Link: http://www.targetscan.org/cgi-bin/targetscan/vert_70/targetscan.cgi?mirg=hsa-miR-4507
Set type: microRNA
Association: target gene-microRNA associations predicted using nonconserved miRNA seed sequences
Measurement: association by computational motif search

Genes (350):
MRPL20, GGCX, TBC1D3, ASB8, COL4A2, POLB, TBC1D3H, SMARCA5, NTNG1, TBC1D3F, ALDH1L2, TBC1D3C, CPNE8, ENKUR, CHERP, C16orf95, THBS4, TBC1D3B, ZNF442, ECHDC1, RBL1, PHACTR1, TRIM10, ZBTB1, EBAG9,
CC2D1B, GHITM, COLGALT2, KPNB1, H2BC13, KRTAP5-9, SOX12, OXTR, GBP4, XPNPEP3, TPM2, JAML, EYS, PSEN1, SLC4A10, C1R, TAPBPL, ATP13A3, TRIAP1, INHBA, PSG8, HTRA4, SIRT5, CCDC8, TXK,
GPR3, GDA, RNF113B, SCO1, RPL27A, SYNPO2, ESRP2, FBN2, MPDZ, SLC5A12, SHTN1, CCR2, PUM2, STAM, GATA1, MAN2B2, PCMTD1, CCR1, VKORC1, HUNK, RASSF10, EGR2, TARP, NR3C1, TEAD1,
AKR7L, MOV10, NCOA2, C1orf216, NOTCH2NLA, RNF10, BEND7, IGSF23, MAB21L2, TUBGCP3, STK39, FIMP1, MYO18B, CALN1, MSANTD4, DACH1, EHHADH, LPAR2, TSPYL4, SMIM10, GPR26, CLEC4D, TECPR2, SHISA9, FLOT2,
DGKE, ZNF564, SLC28A3, CPNE1, DYSF, SLC2A12, TMEM212, SPSB2, TTC39C, GSG1, PTMA, STAC, SLC12A3, ARHGEF39, INHBE, ZNF568, HCN1, FGA, SAMD7, TRAK2, ADAM19, RANGAP1, DTD2, PTGDR, SERPINB6,
MTCH1, H3-3B, N4BP2L2, NAA15, CERS6, CCDC3, RNASE13, TRAPPC2, CERS5, LINC02898, MS4A1, LMLN, YIF1B, LRRIQ3, ZSWIM5, CHCHD3, PEAR1, CDIN1, MYH11, KCNJ11, WNT1, PLD1, TBX5, IRF2BPL, GPR55,
GAS2L1, MOG, PDK2, DNAH5, SCNN1G, TGM2, MAP1B, TCAIM, RASSF8, VPS45, GABPA, BCL2L15, KCTD18, DDX49, ANTXR1, OCA2, CAMLG, DENND1A, PNRC2, DSP, ZNF81, CXCR2, FBXO32, CYP19A1, CNTN3,
TNIK, PPP1CC, ASB5, RHOBTB3, TENM3, CTRL, ODF2L, VAMP4, PRDX1, YEATS4, GIPC2, SERF1A, SERF1B, GSE1, PAX1, PRRG4, GPR17, ZNF333, SRR, PTCHD4, MCTP1, ALKBH8, TMEM217, ZNF527, PAPOLG,
GPR158, METTL4, KCTD16, KPNA7, MYLK2, MANBAL, PTPDC1, DDI1, FOSB, KIF26B, UBAC1, RNLS, KLHL5, TOP2A, VTI1A, CCDC34, C3orf38, KANSL3, MTPAP, ZBTB8A, XK, BAP1, ATP2C1, CCNG2, HACE1,
RDH10, KIAA1328, MRPL30, CNTN4, WNT16, BCAM, NECAB1, CEBPG, VSX2, OPN5, ATG13, SLC19A3, MXD1, B3GALT5, MICOS10, NR2E1, FERMT1, CTSC, GALP, MSR1, DLX4, TLN2, PAIP2, NKX2-4, ACVR2A,
MOSMO, RUFY3, FKBP5, ATP5MGL, ZNF337, STK38L, TNR, ZNRF1, RNF111, ZNF365, TOX4, GDF2, PHOX2B, PIGX, TIMM8B, MAPRE2, C10orf53, DUSP16, AREL1, LCORL, DPYS, ENSA, LRTOMT, CBARP, CNKSR2,
VMA12, PRELID3A, GOLPH3, SLITRK2, ITGA6, PABPC1L2B, PABPC1L2A, SMAD3, COL11A1, ARIH1, TMEM108, ZNF829, C1QTNF9, GRIP2, NEMP2, GPR179, TRDN, SH3PXD2B, KCNK15, ANGPT2, LIPG, SLN, DIP2B, SRP14, VPS13B,
ZNF37A, LGMN, EDARADD, CHKA, ARK2C, ZBTB44, SCFD2, KIAA0753, IL2RG, EEPD1, MOBP, PNPO, FAM110C, TRPM8, MOB3A, TMEM221, OAS3, CHRM3, LRPPRC, IPO8, LRGUK, CDC14B, HIVEP3, RNF39, MTCH2,
ARID2, SLCO4C1, ASCC3, C8orf34, PRKAR2A, IL17A, C10orf88, DMP1, KCNA1, JAM3, NOL3, SYT14, VPS33B, MAGI3, PURG, KLRG2, URGCP, AKAP13, TCAF1, ATP6V0B, ZMIZ2, TLR4, NHLRC2, KAT14, CPM
